Disease: congenital bile acid synthesis defect 2
Species: Xenopus laevis
Database: Alliance of Genome Resources disease annotations
Description: A congenital bile acid synthesis defect characterized by rapid progession of severe cholestatic liver disease, decreased levels of chenodeoxycholic acid and cholic acid in the serum and urine, and malabsorption of fat and fat-soluble vitamins that has material basis in homozygous or compound heterozygous mutation in the AKR1D1 gene on chromosome 7q33.
Identifier: DOID:0111069
Synonyms: AKR1D1-RELATED CONDITION; AKR1D1-RELATED DISORDERS; Bile acid synthesis defect, congenital, 2; CBAS2; cholestasis with delta(4)-3-oxosteroid 5-beta-reductase deficiency; congenital bile acid synthesis defect type 2 (CBAS2)
Parent terms: is a congenital bile acid synthesis defect
Evidence codes: IEA electronic annotation

Associated genes (2):
- akr1d1.L (aldo-keto reductase family 1, member D1 L homeolog): implicated via orthology, IEA based on AKR1D1 (Hsa)
- akr1d1.S (aldo-keto reductase family 1, member D1 S homeolog): implicated via orthology, IEA based on AKR1D1 (Hsa)
